Disease: maturity-onset diabetes of the young
Species: Xenopus tropicalis
Database: Alliance of Genome Resources disease annotations
Description: A diabetes mellitus that has material basis in autosomal dominant inheritance of mutations in the MODY genes impacting beta-cell function, typically occurring before 25 years of age and caused by primary insulin secretion defects.
Identifier: DOID:0050524
Synonyms: Mason-type diabetes; maturity-onset diabetes mellitus in young; MODY
Parent terms: is a autosomal dominant disease; is a diabetes mellitus
Child terms with annotated genes: Fanconi renotubular syndrome 4 (1); maturity-onset diabetes of the young type 1 (2); maturity-onset diabetes of the young type 2 (1); renal cysts and diabetes syndrome (1); maturity-onset diabetes of the young type 3 (1); maturity-onset diabetes of the young type 4 (1); maturity-onset diabetes of the young type 6 (1); maturity-onset diabetes of the young type 8 (1); maturity-onset diabetes of the young type 7 (1); maturity-onset diabetes of the young type 10 (1); maturity-onset diabetes of the young type 11 (1); maturity-onset diabetes of the young type 13 (1); maturity-onset diabetes of the young type 14 (1)
Evidence codes: IEA electronic annotation

Associated genes (12):
- gck (glucokinase (hexokinase 4)): implicated via orthology, IEA based on GLK1 (Sce)
- hkdc1 (hexokinase domain containing 1): implicated via orthology, IEA based on GLK1 (Sce)
- hk1 (hexokinase 1): implicated via orthology, IEA based on GLK1 (Sce)
- hk3 (hexokinase 3): implicated via orthology, IEA based on GLK1 (Sce)
- hnf4b (hepatocyte nuclear factor 4, beta): implicated via orthology, IEA based on Hnf4 (Dme)
- tgm2 (transglutaminase 2): implicated via orthology, IEA based on Tgm2 (Mmu)
- hkdc1l (hexokinase domain containing 1 like): implicated via orthology, IEA based on GLK1 (Sce)
- hnf4a (hepatocyte nuclear factor 4 alpha): implicated via orthology, IEA based on Hnf4 (Dme)
- mafa (v-maf avian musculoaponeurotic fibrosarcoma oncogene homolog A): implicated via orthology, IEA based on Mafa (Mmu)
- hnf1a (HNF1 homeobox A): implicated via orthology, IEA based on HNF1A (Hsa)
- ins (insulin): implicated via orthology, IEA based on Ins2 (Mmu)
- pdx1 (pancreatic and duodenal homeobox 1): implicated via orthology, IEA based on Pdx1 (Mmu)

Further genes annotated to more specific terms (7):
cel.2, blk, kcnj11, appl1, hnf1b, neurod1, klf11
